# PMC2932691-pgen.1001090.s005.xls-amp1143-Table S3B Amplified Genes In HCC1143 Cells Of Which The Protein Levels Are Either Two-Fold Up Or Down-Regulated

Organism: Homo sapiens
Source: Enrichr library Rummagene signatures
Set type: gene sets mined from supplementary tables of open-access papers
Resource: https://rummagene.com/

Labelled up (244):
ABCB10, ABCB7, ACP6, ADAM10, AIDA, AKAP8, AKAP8L, AKT1, ANP32E, ANXA9, APIP, ARL8B, ASCC2, ATAD2, ATP6V1C1, BOP1, BPTF, BRD4, BROX, CALML5, CAMK1D, CAND1, CANX, CARS2, CAVIN3,
CBX1, CCDC134, CCDC88C, CCND1, CD2AP, CD59, CDC45, CDC5L, CDK5, CGGBP1, CGN, CHAF1B, CHD1L, CHM, CLTB, CNPY3, COL6A1, CTDP1, CTTN, CYB5A, DCBLD2, DDX41, DGKE, DHTKD1, DHX35,
DLGAP4, DNAJC10, DRG1, DST, EEF1D, EP300, EPB41L1, FANCD2, FBL, FBXO3, FIP1L1, FKBP9, GATAD2B, GFUS, GNB1L, GOLPH3, GRP, GTPBP4, H1-0, HACL2, HMOX1, HNRNPA3, HNRNPAB, HRNR, HSF1,
IRS2, IVL, KAT7, KIAA1217, KIAA1671, KIN, LAMA3, LIG3, LLPH, LRATD2, LRP1, MAL2, MB, MBP, MCAT, MCM3, MCM5, MED29, MICALL1, MORC2, MPP7, MRPS33, MSI2, MTA1, MTCL1,
MTCL2, MTMR9, MTPAP, NAA11, NAGA, NAPG, NASP, NAT10, NAXD, NDRG1, NDRG2, NDUFA6, NDUFB9, NEBL, NENF, NF2, NME1-NME2, NME2, NME2P1, NOTCH3, NSF, NSL1, NSUN2, OLA1, OPTN,
OTUD6B, PAICS, PATZ1, PBXIP1, PDCD2L, PICK1, PIGN, PITRM1, PLEC, PLOD2, PLSCR1, PMVK, PNPO, POF1B, POFUT1, POGZ, POLDIP3, POP4, PPFIA1, PRIM1, PRKRA, PROCR, PRPF3, PRR11, PRXL2A,
PTGES3, PURB, RAB12, RAB21, RAB23, RAB24, RAB6B, RAC2, RAD21, RALGAPB, RALY, RBM17, RBMS2, REEP3, RELCH, RPP38, RPRD1B, RPRD2, RSU1, S100A10, S100A14, S100A16, S100A2, S100A4, S100A6,
SACK1D, SAMHD1, SCPEP1, SEC14L2, SELENBP1, SERPINB5, SLC12A7, SLC25A17, SLC25A32, SMCHD1, SNTB1, SPAG9, SPECC1L, STAT6, STAU2, SUMF1, SUN2, SUPT5H, TARS2, TATDN1, TBC1D15, TDRKH, TFIP11, TGM2, THEM6,
THG1L, TIMELESS, TIMP3, TLN2, TMEM70, TNS3, TPD52, TPM4, TPRKB, TRAPPC9, TRIP13, TRNT1, TRPS1, TSFM, TSPYL5, TTLL12, TUBAL3, TXNL4A, TYMS, UBA2, UBE2T, UPP1, UQCC1, URGCP, VAPA,
VCPIP1, WDR44, WIPI1, WIZ, XPNPEP3, XPO5, YME1L1, ZBTB21, ZC3H11A, ZC3H11B, ZC3H15, ZFAND1, ZFTRAF1, ZHX2, ZNF24, ZNF318, ZNF346, ZNF451, ZNF687

Study: PMC2932691
